Gene set: PMC2784766__F3
Species: Homo sapiens
Database: Harmonizome dataset PFOCR Pathway Figure Associations 2023
Description: Complex role of the PLAU-PLAUR pathway in the airways (Pathway Figure Optical Character Recognition, )
Study: PMC2784766
Link: https://pfocr.wikipathways.org/figures/PMC2784766__F3.html
Set type: pathway

Genes (9):
PLG, EGFR, IL1B, PLAU, SERPINE2, IL1A, PLAUR, PDGFRB, TGFB1
